ZNF547 (zinc finger protein 547)
Homo sapiens, ChEA3 tissue library, adipose

Content: genes co-expressed with the factor in samples of this tissue

Co-expressed genes (300):
DYNLT2, TGDS, WDR53, GLMN, HAUS1, AKAP3, MED19, MIX23, CASP6, C1orf174, DUSP12, ZNF285, BPNT1, GIN1, TADA1, PPIE, USP27X, LIN52, C17orf67, CNTD1, TPT1P4, AL031664.1, AC004076.9, ZNF786, MED31,
RFC4, CDKL4, RBMXP4, AC074141.3, OPRK1, USF1, TRIM45, CYP51A1P2, EEF1A1P33, C1orf52, TUBBP1, TPI1P1, RP11-234A1.1, PFDN6, PSMC1P2, MRPS35, ELAC1, RPS13P2, NFE2L3P1, DAW1, TRMT10A, RPS7P1, RP11-553P9.1, RP11-451G4.2, CRB1,
IL1RAPL1, RPS4XP13, RP11-756P10.3, UNC93B3, ZNF577, RPL7P10, NEUROD1, NKX3-1, Z69890.1, METTL23, RP11-179A10.2, ABC13-47656900H15.1, RP5-928E24.4, RP11-101E3.5, FTOP1, KRTAP5-4, RP3-347M6.2, MTRF1LP2, MIP, HTATSF1P1, RP11-603J24.7, SEC63P2, RP11-356C4.6, PTGES3P3, MKI67P1,
EEF1A1P31, AP000357.4, RP3-455H14.1, RP11-159K7.1, RP11-525E9.1, AC008686.1, AC009948.7, UBE2V1P9, RP11-349G13.3, TNRC18P3, OR7E148P, RP11-375N9.2, HMGN1P30, STK33P1, OR4F6, DNAJC19P1, STPG2, CH507-42P11.1, OR7E21P, THRAP3P1, TBC1D3JP, TUBBP2, FTH1P11, SLC35G3, FTH1P7,
PRAMEF17, PHF5AP1, CBX1P2, OR7E55P, FAABTP, CTB-60B18.10, ABC7-42418200C9.1, YBX2P1, AANAT, POLR1C, ARV1, EPHX4, SERF1B, RP11-109N23.5, NIFKP4, RP4-673D20.6, RP11-694O4.1, MRPL50, MEIOSIN, CCNL2P1, RP11-548H18.2, ARGFXP1, GLRB, TAF13, MDGA2,
CHMP5, NOL4, SETD9, ZNF658, SLC13A1, BRD7P1, GBA3, NLGN3, TMEM121B, SERBP1P5, EEF1A1P25, RP11-680E19.1, RPL6P2, AOC1, ZNF625, CENPUP2, ATP6V1C2, TVP23B, DCPH1, GSPT2, PPIH, CSPG5, WI2-89927D4.1, C10orf67, AC005752.10,
CEP20, MRPL32, STYXL1, UBTFL11, RP11-567O18.1, AC140076.1, GDE1, NRBF2P5, LRRC19, TAGLN2P1, RP11-571F15.3, RPL7P9, ALG1L1P, ZNF2, YEATS4, RP11-80H18.3, DSTNP1, AKNAD1, CCNC, WDSUB1, RCN2, RP11-47F1.1, RP11-423E7.1, KB-1980E6.2, POLR3F,
RP11-72K17.1, SMIM18, TMCO1, GORAB, SRP19, AC138517.6, ZNF404, ARMC1, LPAR3, RP11-134F2.8, UPRT, ATP8A2, CTD-2521M24.13, MOB4, BIRC7, GP1BA, STK16, UBE2D4, CTD-2017C7.3, CNOT9, POU2F3, ZNF138, CEP19, JRKL, SERAC1,
RP11-542C16.2, FAM74A4, CFAP107, TRMT61B, MCEE, MAIP1, GNPAT, FAM114A2, CCNDBP1, TTC39C, VIPAS39, PSENEN, ZNF271P, FGF12, LCA5L, MTERF3, B3GALT1, ATP2C2, EMC8, LRR1, PUS3, ZNF317, RP1-34L19.1, TAS2R3, RP1-179N16.3,
BCORP1, PRMT9, NDUFAF4, NUDT5, GGACT, RIT1, VDAC3, OTUD4P1, AC083899.1, BOD1, FAHD2CP, KATNA1, WDR5B, SULT1A1, ANAPC13, AGBL2, PRCP, CLC, ZNF416, AP004289.2, TPRKB, KRT18P5, SPRTN, PLD5, DBR1,
TNFSF15, TIMM23, SDAD1, NUCLEOLINP1, LAMB4, FASTKD3, DPY30, EEF1A1P11, UTP6, BROX, AGAP14P, RMND1, ZSCAN32, METTL9, WBP2NL, PRKAA2, RP11-820K3.2, ACTL6A, AICDA, ZNF582, MRPS23, NECAP2, KRTCAP2, MIA2, C9orf78,
MRPL47, PEAK3, UBA3, FBXO21, PSMA1, TIMM17A, DPY19L2P3, TAT, DPP6, DR1, PSMA4, MRPL27, ACTR10, RBM22P2, KBTBD7, DHX32, ETFBKMT, EI24, MMACHC, RNASEH1, CA14, POP4, MOCS2, GEMIN2, NR6A1
